Phenotype: heme levels increased
Species: Caenorhabditis elegans
Database: WormBase phenotype annotations
Description: Animals exhibit an increase in the amount of heme compared to control animals. Heme is any compound of iron complexed in a porphyrin (tetrapyrrole) ring.
Identifier: WBPhenotype:0002482
Parent terms: is a heme levels variant

Genes whose perturbation gives this phenotype (1):
- mrp-5 (Multidrug resistance-associated protein 5): (RNAi) WBPaper00049976
